Gene list: PMC9910458-pnas.2213099120.sd04.xlsx-DOWN-1-Significant Upstream Regulators And Their Targeted Genes
Species: Homo sapiens
Database: Enrichr library Rummagene signatures
Study: PMC9910458
Set type: gene sets mined from supplementary tables of open-access papers
Resource: https://rummagene.com/

Labelled down (372):
ABCB4, ACE2, ACTC1, ACVR2A, ADA, ADAM9, ADAMTS13, ADAMTS18, ADH5, ADIPOQ, AGER, AGTR1, AHR, ALDH1A2, ALDH2, ALKBH1, ALOX5, ANXA6, APOE, APOM, AR, ARHGEF12, ARRB1, ARRB2, ASIP,
ATF4, ATMIN, BAG1, BARX2, BHLHE40, BMP10, BNIP3L, C3AR1, C5AR1, C9, CALR, CAMP, CAV1, CBFB, CCL1, CCN2, CCR1, CCR2, CD2AP, CD44, CD47, CDC73, CDK12, CDKN2A, CDON,
CERS2, CHADL, CLEC4G, COL1A2, COL4A3, COL5A1, CRTAP, CSF1, CTDSPL2, CTNNB1, CTSS, CX3CR1, CXCL12, CXCR4, CYP19A1, CYP26A1, CYP26B1, DCN, DES, DIO3, DNMT3A, DRD2, DSP, DSPP, E2F5,
E2F6, EBF2, EEF2K, EGLN1, EGR1, EIF2A, EIF2AK4, EIF2B5, ELK3, ELMO1, ELOVL3, ENG, ENPP1, ERCC6, ERN2, ESR1, EZH2, F2RL1, FAM3B, FAS, FBN1, FGFR2, FHL2, FKBP10, FMR1,
FOS, FOSL2, FOXA1, FOXC1, FOXC2, FOXF2, FOXM1, FOXO1, FOXO3, FOXO4, FREM1, GATA4, GDF11, GFI1, GFI1B, GFUS, GHSR, GIP, GJC1, GLI1, GLI3, GLIS2, GNA12, GNA13, GPX1,
GREB1, GRIN1, GSN, GSTZ1, HBEGF, HDAC1, HEMK2, HIF1A, HIF3A, HMX2, HOXA10, HOXA4, HOXC6, HPS1, HTR2A, HTT, ICAM1, ID2, ID3, IFNAR1, IFNG, IGF2BP1, IGSF11, IHH, IKBKB,
IKBKG, IKZF1, IKZF4, IL10, IL11RA, IL17A, IL17RC, IL18R1, IL1A, IL4, IL6, IL6R, INHA, IRAK3, IRF1, IRF8, ISL2, ITGA9, ITGAV, ITGB1, ITGB2, ITGB3, ITGB6, JAK1, KCNIP3,
KCNJ10, KCNK2, KCNN4, KDM5B, KL, KLF10, KLF6, KMT2A, LATS1, LATS2, LCN2, LDLR, LEPR, LGALS1, LGALS3, LGR6, LIPE, LIPG, LMX1B, LOXL1, LRP6, LRPAP1, LRRC32, LTBP1, LTBR,
MALT1, MAP2K3, MAP3K1, MAP3K5, MAP4K4, MARK2, MAT2A, MECP2, MED28, MEF2D, MEN1, MESP1, MGP, MIF, MITF, MKX, MMP2, MMP9, MNT, MRTFA, MRTFB, MSTN, MYD88, MYF6, MYOCD,
NCF1, NCF1B, NCF1C, NCOA5, NFYB, NFYC, NKX3-1, NLRP12, NNMT, NOS2, NOS3, NOTCH1, NOX4, NPR1, NR1H4, NR3C1, NR3C2, NR4A1, NRAS, NT5E, NUPR1, ODC1, OLIG2, OSM, OSTM1,
OTX2, P2RX7, PAM, PDCD1, PDCD10, PDE3B, PDGFB, PDPK1, PDPK2P, PF4, PF4V1, PFKFB3, PIK3CB, PIK3CG, PIK3R1, PIM3, PKD1, PKP2, PLA2G5, POSTN, PPARG, PPARGC1A, PPP1R18, PRKAA2, PRKCB,
PRKCZ, PRKG1, PROC, PROKR1, PROX1, PTGS1, PTGS2, PYGO2, RAC1, RALA, RCAN1, RETNLB, RHO, RIOX1, RIPK3, RNF111, ROCK1, RORC, RPL13A, RUNX2, RXFP1, S1PR2, S1PR3, S1PR4, SASH1,
SCAP, SEMA7A, SETD2, SGMS2, SIGLEC10, SIGLEC11, SIGLEC16, SIN3A, SIRT6, SKIL, SLC14A2, SLC22A5, SLC9A1, SMAD3, SMAD4, SMAD7, SMO, SMPD1, SMTNL1, SNAI1, SNAI2, SOX3, SPHK1, SPI1, SPOP,
STAT1, STAT3, STAT5B, SUCNR1, SUCO, TAF4B, TBXA2R, TEAD4, TFEB, TGFB1, THBS1, THBS4, TICAM1, TIMP3, TLR4, TNF, TNFRSF1A, TNFSF14, TP53, TP63, TRAF3IP2, TREM2, TRIM28, TRIM72, TRPS1,
TSHR, TXLNG, UBA7, UBE2K, UGCG, UPK2, UPK3A, USP1, USP18, USP2, USP41P, VEGFA, VIM, VWF, WNT4, XDH, XPA, XPO1, YAP1, YBX1, YWHAZ, ZBTB18
